Organism: Homo sapiens
Source: Harmonizome dataset Pathway Commons Protein-Protein Interactions
Set type: interacting protein
Association: protein-protein associations from low-throughput or high-throughput protein-protein interaction data
Measurement: association by data aggregation

Genes (17):
ADSS2 ATXN1 EGFR EIF4ENIF1 FGFR1 HNF4A IDH1 NME1 NME2 NRF1 PLS3 SORD STAMBP SUMO2 TALDO1 TSG101 UBC

Gene list: FDPS
farnesyl diphosphate synthase. This gene encodes an enzyme that catalyzes the production of geranyl pyrophosphate and farnesyl pyrophosphate from isopentenyl pyrophosphate and dimethylallyl pyrophosphate. The resulting product, farnesyl pyrophosphate, is a key intermediate in cholesterol and sterol biosynthesis, a substrate for protein farnesylation and geranylgeranylation, and a ligand or agonist for certain hormone receptors and growth receptors. Drugs that inhibit this enzyme prevent the post-translational modifications of small GTPases and have been used to treat diseases related to bone resorption. Multiple pseudogenes have been found on chromosomes 1, 7, 14, 15, 21 and X. Multiple transcript variants encoding different isoforms have been found for this gene.[provided by RefSeq, Oct 2008] (NCBI Entrez Gene Database, 2224)
Link: http://www.ncbi.nlm.nih.gov/gene/2224
